uv1
Caenorhabditis elegans, Alliance of Genome Resources curated wild-type expression

uterine-vulval cell proximal to the vulva.

Identifier: WBbt:0006791
Parent terms: is a uterine-vulval cell

Genes expressed here (48):
- egl-21 (Carboxypeptidase E): (Nematoda Life Stage, in situ reporter) PMID:26291158
- flp-22 (SPSAKWMRF-amide 3): (Nematoda Life Stage, in situ reporter) PMID:15236235
- unc-73 (CRAL-TRIO domain-containing protein;DH domain-containing protein;Rho guanine nucleotide exchange factor 26;Triple functional domain protein): (Nematoda Life Stage, in situ reporter) PMID:16140983
- nud-1 (Nuclear migration protein nudC): (Nematoda Life Stage, in situ reporter) PMID:11685578
- hsp-43 (SHSP domain-containing protein): (Nematoda Life Stage, immunohistochemistry) PMID:10880338
- hid-1 (Protein HID1): (Nematoda Life Stage, in situ reporter) PMID:21115972
- tdc-1 (Tyrosine decarboxylase): (Nematoda Life Stage, immunohistochemistry) PMID:15848803
- lin-11 (Protein lin-11): (Nematoda Life Stage, in situ reporter) PMID:10556057
- smf-1 (NRAMP-like transporter smf-1): (Nematoda Life Stage, in situ reporter) PMID:19924247
- unc-108 (Ras-related protein Rab-2): (Nematoda Life Stage, in situ reporter) PMID:26291158
- unc-18 (Acetylcholine regulator unc-18): (Nematoda Life Stage, in situ reporter) PMID:26291158
- ida-1 (Receptor-type tyrosine-protein phosphatase-like ida-1): (L4.7 larva Ce, in situ reporter) PMID:29891728; (L4.8 larva Ce, in situ reporter) PMID:29891728; 3 more
- flp-11 (SPLDEEDFAPESPLQ-amide): (Nematoda Life Stage, in situ reporter) PMID:28384151; (Nematoda Life Stage, in situ reporter) PMID:15236235
- syd-2 (Liprin-alpha): (Nematoda Life Stage, in situ reporter) PMID:26291158
- srb-6 (Serpentine receptor class beta-6): (Nematoda Life Stage, in situ reporter) PMID:33378642
- unc-11 (Phosphatidylinositol-binding clathrin assembly protein unc-11): (Nematoda Life Stage, in situ reporter) PMID:10397769
- lev-8 (AcetylCholine Receptor): (Nematoda Life Stage, in situ reporter) PMID:15773900
- sek-1 (Dual specificity mitogen-activated protein kinase kinase sek-1): (Nematoda Life Stage, in situ reporter) PMID:11751572
- shn-1 (Protein shank): (Nematoda Life Stage, in situ reporter) PMID:26291158
- tbb-1 (Tubulin beta chain): (Nematoda Life Stage, in situ reporter) PMID:26291158
- egl-38 (Paired box protein 5 homolog): (Nematoda Life Stage, in situ reporter) PMID:17020758; (Nematoda Life Stage, in situ reporter) PMID:17244357
- unc-104 (Kinesin-like protein unc-104): (Nematoda Life Stage, in situ reporter) PMID:26291158
- kcc-2 (K+/Cl-Cotransporter): (Nematoda Life Stage, in situ reporter) PMID:19675228
- unc-64 (Syntaxin-1A homolog): (Nematoda Life Stage, in situ reporter) PMID:26291158; (Nematoda Life Stage, in situ reporter) PMID:9614171; 1 more
- sri-5 (Serpentine Receptor, class H;Serpentine Receptor, class T): (Nematoda Life Stage, in situ reporter) PMID:29293491
- nlp-2 (Neuropeptide-Like Protein): (Nematoda Life Stage, in situ reporter) PMID:32555288
- mua-6 (Intermediate filament protein ifa-2): (Nematoda Life Stage, in situ reporter) PMID:14597206
- rgef-1 (Ras guanyl-releasing protein 3): (Nematoda Life Stage, in situ reporter) PMID:26291158
- nhr-40 (Nuclear hormone receptor family member nhr-40): (Nematoda Life Stage, in situ reporter) PMID:16920335
- let-23 (Receptor tyrosine-protein kinase let-23;receptor protein-tyrosine kinase): (Nematoda Life Stage, in situ reporter) PMID:10074449
- gly-2 (Alpha-1,6-mannosylglycoprotein 6-beta-N-acetylglucosaminyltransferase): (Nematoda Life Stage, in situ reporter) PMID:11937505
- ben-1 (Tubulin beta chain): (Nematoda Life Stage, in situ reporter) PMID:26291158
- snb-1 (Synaptobrevin-1): (Nematoda Life Stage, in situ reporter) PMID:26291158
- nsf-1 (Vesicle-fusing ATPase): (Nematoda Life Stage, in situ reporter) PMID:26291158
- ocr-4 (Ion transport domain-containing protein): (Nematoda Life Stage, in situ reporter) PMID:27731314
- unc-10 (Rab-3-interacting molecule unc-10): (Nematoda Life Stage, in situ reporter) PMID:26291158
- rab-3 (Ras-related protein Rab-3): (Nematoda Life Stage, in situ reporter) PMID:26291158
- maco-1 (Macoilin): (Nematoda Life Stage, in situ reporter) PMID:26291158
- ags-3 (Activator of G protein signaling;TPR_REGION domain-containing protein;Tetratricopeptide repeat protein 28): (Nematoda Life Stage, in situ reporter) PMID:21832186
- unc-31 (Calcium-dependent secretion activator): (Nematoda Life Stage, in situ reporter) PMID:26291158; (Nematoda Life Stage, in situ reporter) PMID:17553987
- nlp-7 (Neuropeptide-like protein 7): (Nematoda Life Stage, in situ reporter) PMID:28384151
- egl-3 (Neuroendocrine convertase 2): (Nematoda Life Stage, in situ reporter) PMID:26291158
- nhr-60 (Nuclear hormone receptor family member nhr-60): (Nematoda Life Stage, in situ reporter) PMID:17579999
- dcar-1 (G-protein coupled receptors family 1 profile domain-containing protein): (Nematoda Life Stage, in situ reporter) PMID:22090488
- snt-1 (C2 domain-containing protein;Synaptotagmin-1): (Nematoda Life Stage, immunohistochemistry) PMID:8391930
- unc-57 (Endophilin-A homolog): (Nematoda Life Stage, in situ reporter) PMID:26291158
- ocr-2 (Ion transport domain-containing protein): (Nematoda Life Stage, in situ reporter) PMID:17057248
- lgc-55 (Ligand-Gated ion Channel): (Nematoda Life Stage, in situ reporter) PMID:27849154; (Nematoda Life Stage, in situ reporter) PMID:19477154
